Relations of Homo sapiens CENPN in curated interaction databases, through Pathway Commons

CENPN interacts with ADAM32 (BioGRID) [PMID 33961781]; ADARB1 (BioGRID) [PMID 33961781]; AKTIP (IntAct) [PMID 19549727]; ALKBH7 (IntAct/BioGRID) [PMID 32296183]; ATF2 (BIND) [PMID 15546613]; BACE2 (BioGRID) [PMID 33961781]; CCDC103 (IntAct/BioGRID) [PMID 32296183]; CCDC137 (BioGRID) [PMID 33961781]; CCDC140 (BioGRID) [PMID 33961781]; CDH16 (BioGRID) [PMID 33961781]; CENPA (BioGRID) [PMID 15009096, 16622419]; CENPH (IntAct/BioGRID) [PMID 16622419, 24981860]; CENPI (BioGRID) [PMID 16622419, 24981860]; CENPK (BioGRID) [PMID 16622419, 24981860]; CENPL (BioGRID) [PMID 16622419, 24981860]; CENPM (BioGRID) [PMID 16622419, 24981860]; CENPO (IntAct/BioGRID) [PMID 16622419, 16622420, 26496610]; CENPP (BioGRID) [PMID 16622419]; CENPQ (IntAct/BioGRID) [PMID 16622419, 24981860, 26496610]; CENPU (IntAct/BioGRID) [PMID 16622419, 24981860, 26496610]; CNBP (IntAct/BioGRID) [PMID 28514442, 33961781]; DCAF15 (BioGRID) [PMID 31452512]; DDX21 (BioGRID) [PMID 33961781]; DDX39A (BioGRID) [PMID 32393512]; DGCR8 (IntAct/BioGRID) [PMID 28514442, 33961781].
CENPN interacts with E2F4 (BIND) [PMID 11799067, 15525513, 15782160]; ESR1 (BIND) [PMID 15345050]; FGFBP1 (BioGRID) [PMID 33961781]; GORASP1 (IntAct/BioGRID) [PMID 28514442, 33961781]; H3-4 (BIND) [PMID 16025112]; ITGB3BP (IntAct/BioGRID) [PMID 26496610]; JUN (BIND) [PMID 15546613]; KNOP1 (IntAct/BioGRID) [PMID 28514442, 33961781]; LIN28B (BioGRID) [PMID 33961781]; MAMDC4 (BioGRID) [PMID 33961781]; NCL (IntAct/BioGRID) [PMID 30021884]; NIFK (IntAct/BioGRID) [PMID 26186194, 28514442, 33961781]; ONECUT1 (BIND) [PMID 14988562]; OSGIN1 (IntAct/BioGRID) [PMID 32296183]; PCDHA12 (IntAct/BioGRID) [PMID 28514442, 33961781]; PCDHB3 (BioGRID) [PMID 33961781]; PCDHGB1 (IntAct/BioGRID) [PMID 28514442, 33961781]; PCDHGB4 (IntAct/BioGRID) [PMID 28514442, 33961781]; POLR2A (BIND) [PMID 15899964]; PRKRA (BioGRID) [PMID 33961781]; RAMP2 (BioGRID) [PMID 33961781]; RBL2 (BIND) [PMID 15525513]; RBM34 (BioGRID) [PMID 33961781]; RBM4 (IntAct/BioGRID) [PMID 28514442, 33961781]; REXO4 (BioGRID) [PMID 33961781].
CENPN interacts with RPL13 (BioGRID) [PMID 33961781]; RPL28 (BioGRID) [PMID 33961781]; RPL3 (BioGRID) [PMID 33961781]; RPL30 (IntAct/BioGRID) [PMID 28514442, 33961781]; RPL36 (BioGRID) [PMID 33961781]; RPL37A (IntAct/BioGRID) [PMID 28514442, 33961781]; RPL4 (BioGRID) [PMID 33961781]; RPL7A (BioGRID) [PMID 33961781]; RPLP0 (BioGRID) [PMID 33961781]; SCN3B (IntAct/BioGRID) [PMID 28514442, 33961781]; SP1 (BIND) [PMID 3040262]; SRSF5 (BioGRID) [PMID 33961781]; TAF1 (BIND) [PMID 15899964, 15988478]; TFAP2A (BIND) [PMID 3040262]; TSSK3 (IntAct/BioGRID) [PMID 32296183]; YBX1 (BIND) [PMID 15750632]; ZBTB47 (BioGRID) [PMID 33961781]; ZEB1 (BIND) [PMID 15674322]; ZNF71 (IntAct/BioGRID) [PMID 28514442, 33961781].
CENPN is in a complex with CENPA (CORUM) [PMID 27499292]; CENPB (CORUM) [PMID 27499292]; CENPC (IntAct/CORUM) [PMID 14681455, 16622419, 18007590, 18097444, 27499292, 36085283]; CENPH (IntAct/CORUM) [PMID 14681455, 16622419, 16622420, 18007590, 18097444, 27499292 and 1 more]; CENPI (IntAct/CORUM) [PMID 14681455, 16622420, 18007590, 18097444, 27499292, 36085283]; CENPK (IntAct/CORUM) [PMID 14681455, 16622419, 16622420, 18007590, 18097444, 36085283]; CENPL (IntAct/CORUM) [PMID 14681455, 16622419, 16622420, 18007590, 18097444, 27499292 and 1 more]; CENPM (IntAct/CORUM) [PMID 14681455, 16622419, 16622420, 18007590, 18097444, 36085283]; CENPO (IntAct/CORUM) [PMID 14681455, 16622419, 16622420, 18007590, 18097444, 36085283]; CENPP (IntAct/CORUM) [PMID 14681455, 16622419, 16622420, 18007590, 18097444, 36085283]; CENPQ (IntAct/CORUM) [PMID 14681455, 16622419, 16622420, 18007590, 18097444, 36085283]; CENPS (IntAct/CORUM) [PMID 14681455, 16622419, 18007590, 18097444, 36085283]; CENPT (IntAct/CORUM) [PMID 14681455, 16622419, 18007590, 18097444, 27499292, 36085283]; CENPU (IntAct/CORUM) [PMID 14681455, 16622419, 16622420, 18007590, 18097444, 36085283]; CENPW (IntAct) [PMID 14681455, 18007590, 18097444, 36085283]; CENPX (IntAct) [PMID 14681455, 18007590, 18097444, 36085283]; H2AC1 (CORUM) [PMID 27499292]; H2BC3 (CORUM) [PMID 27499292]; H4C1 (CORUM) [PMID 27499292]; H4C11 (CORUM) [PMID 27499292]; H4C12 (CORUM) [PMID 27499292]; H4C13 (CORUM) [PMID 27499292]; H4C14 (CORUM) [PMID 27499292]; H4C15 (CORUM) [PMID 27499292]; H4C16 (CORUM) [PMID 27499292].
CENPN is in a complex with H4C2 (CORUM) [PMID 27499292]; H4C3 (CORUM) [PMID 27499292]; H4C4 (CORUM) [PMID 27499292]; H4C5 (CORUM) [PMID 27499292]; H4C6 (CORUM) [PMID 27499292]; H4C8 (CORUM) [PMID 27499292]; H4C9 (CORUM) [PMID 27499292]; HJURP (CORUM) [PMID 27499292]; ITGB3BP (IntAct/CORUM) [PMID 14681455, 16622419, 16622420, 18007590, 18097444, 36085283]; RSF1 (CORUM) [PMID 27499292]; SSRP1 (CORUM) [PMID 27499292]; SUPT16H (CORUM) [PMID 27499292].